Organism: Danio rerio
Source: Gene Ontology annotations
Aspect: biological process
Evidence codes: IMP mutant phenotype

Genes annotated directly (2):
- pkd2 (polycystic kidney disease 2): acts upstream of or within, IMP PMID:25959969
- trpv4 (transient receptor potential cation channel, subfamily V, member 4): acts upstream of or within, IMP PMID:25959969

GO term: cellular response to oscillatory fluid shear stress
Any response to oscillatory fluid shear stress that occurs at the level of a cell.
Identifier: GO:0097704
Parent terms: is a cellular response to fluid shear stress; is a response to oscillatory fluid shear stress
